12438227-Table1
Homo sapiens, Harmonizome dataset GeneSigDB Published Gene Signatures

Study: PMID:12438227
Link: http://genesigdb.org/genesigdb/signaturedetail.jsp?signatureId=12438227-Table1
Set type: PubMedID
Association: gene-PubMedID associations by PubMedID of publication reporting gene signature
Measurement: association by data aggregation

Genes (27):
ADIRF, AKR1C3, ARHGDIB, BST2, CAVIN3, COL5A2, DUSP4, FN1, GBP1, GLIPR1, HNMT, IFI16, IFI27, IGFBP4, IGFBP5, KRT19, MPZL2, MYL9, PTX3, SLC2A10, SMARCA4, SPARC, SRGN, TACSTD2, TAGLN,
TIMP3, VAMP5
